Organism: Xenopus tropicalis
Source: Gene Ontology annotations
Aspect: biological process
Evidence codes: IBA biological aspect of ancestor; IEA electronic annotation

Genes annotated directly (1):
- tnfrsf14 (TNF receptor superfamily member 14): involved in, IBA

Genes annotated directly: acts upstream of or within, IEA (5):
LOC100145779, bpi5, bpi.4, bpil, bpi

GO term: defense response to Gram-negative bacterium
Reactions triggered in response to the presence of a Gram-negative bacterium that act to protect the cell or organism.
Identifier: GO:0050829
Synonyms: defence response to Gram-negative bacteria; defence response to Gram-negative bacterium; defense response to Gram-negative bacteria
Parent terms: is a defense response to bacterium
